Organism: Bos taurus
Source: Gene Ontology annotations
Aspect: molecular function
Evidence codes: IEA electronic annotation

Genes annotated directly (1):
- GYS1: enables, IEA

GO term: glycogen synthase activity, transferring glucose-1-phosphate
Catalysis of the reaction: UDP-glucose + (1,4)-alpha-D-glucosyl(n) = UMP + (1,4)-alpha-D-glucosyl(n)-glucose-1-phosphate.
Identifier: GO:0061547
Parent terms: is a transferase activity, transferring phosphorus-containing groups
